Organism: Homo sapiens
Source: miEAA, NPInter mature

microRNAs (19):
hsa-miR-520a-3p hsa-miR-302b-3p hsa-miR-1909-3p hsa-miR-520c-3p hsa-miR-373-3p hsa-miR-372-3p hsa-miR-520d-3p hsa-miR-302a-3p hsa-miR-520b-3p hsa-miR-4299 hsa-miR-302d-3p hsa-miR-1914-3p hsa-miR-520e-3p hsa-miR-302c-3p hsa-miR-214-3p hsa-miR-302e hsa-miR-1264 hsa-miR-484 hsa-miR-130b-3p

microRNA set: CD99L2
